Set: GOBP_GLUCOCORTICOID_METABOLIC_PROCESS
Species: Homo sapiens
Database: MSigDB 2026.2.Hs, GO biological process
Description: glucocorticoid metabolic process
Exact source: GO:0008211

Members (24):
H6PD HSD11B2 NR5A2 DGKQ YWHAH CYP11A1 CBR1 SERPINA6 CYP17A1 STAR STUB1 WNT4 CYP11B2 POMC MC2R BMP5 GAL DKK3 CYP11B1 HSD11B1 BMP2 CACNA1H CYP21A2 REST
